Organism: Candida dubliniensis CD36
Source: Gene Ontology annotations
Aspect: cellular component
Evidence codes: IEA electronic annotation

Genes annotated directly (2):
- RAD16: part of, IEA
- RAD7 (UV-damaged DNA-binding protein): part of, IEA

Further genes annotated to more specific terms (1):
- CD36_82760 (uncharacterized protein)

GO term: nucleotide-excision repair complex
Any complex formed of proteins that act in nucleotide-excision repair.
Identifier: GO:0000109
Parent terms: is a nuclear protein-containing complex
Child terms with annotated genes: Ddb1-Ckn1 complex (1)
